Organism: Homo sapiens
Source: Harmonizome dataset GO Biological Process Annotations 2015
Set type: biological process

Genes (2):
- MB (myoglobin)
- TNNT1 (troponin T1, slow skeletal type)

Gene set: voluntary skeletal muscle contraction
A process in which force is generated within voluntary skeletal muscle tissue, resulting in a change in muscle geometry. Force generation involves a chemo-mechanical energy conversion step that is carried out by the actin/myosin complex activity, which generates force through ATP hydrolysis. In the voluntary skeletal muscle, the muscle contraction takes advantage of an ordered sarcomeric structure and it is under voluntary control. Voluntary skeletal muscle is skeletal muscle that is under conscious control. (Gene Ontology, GO_0003010)
Link: http://amigo.geneontology.org/amigo/term/GO:0003010
